NONMMUG019082
Mus musculus, miEAA, NPInter mature

microRNAs (2):
mmu-miR-138-5p, mmu-miR-7a-5p
